Disease: Streptococcal pneumonia
Species: Homo sapiens
Database: DisGeNET, curated associations
UMLS: C0155862
Class: Disease or Syndrome

Associated genes (6):
- MAPK1 (mitogen-activated protein kinase 1): score 0.31; CTD; 1 papers
- DEFB4A (defensin beta 4A): score 0.30; CTD; 1 papers
- CXCL8 (C-X-C motif chemokine ligand 8): score 0.30; CTD; 1 papers
- MAPK3 (mitogen-activated protein kinase 3): score 0.30; CTD; 1 papers
- MASP2 (MBL associated serine protease 2): score 0.30; CTD; 1 papers
- SIRT1 (sirtuin 1): score 0.30; CTD; 1 papers
